GO0007095 mitotic cell cycle g2 m transition dna damage checkpoint
Mus musculus, miEAA, miRWalk GO mature

microRNAs (3):
- mmu-miR-122-5p
- mmu-miR-196a-5p
- mmu-miR-425-5p
